# morphine dependence

Organism: Homo sapiens
Source: Alliance of Genome Resources disease annotations
Evidence codes: IAGP association of genotype and phenotype; IEA electronic annotation

An opiate dependence that involves the continued use of morphine despite despite problems related to use of the substance.

Associated genes (33):
- ADRA2A (adrenoceptor alpha 2A): marker via orthology, IEA based on Adra2a (Rno)
- AGO2 (argonaute RISC catalytic component 2): marker via orthology, IEA based on Ago2 (Rno)
- ARC (activity regulated cytoskeleton associated protein): implicated via orthology, IEA based on Arc (Rno)
- BAX (BCL2 associated X, apoptosis regulator): implicated via orthology, IEA based on Bax (Rno)
- BCL2 (BCL2 apoptosis regulator): marker via orthology, IEA based on Bcl2 (Rno)
- BDNF (brain derived neurotrophic factor): marker via orthology, IEA based on Bdnf (Rno)
- CARTPT (CART prepropeptide): marker via orthology, IEA based on Cartpt (Rno)
- COMT (catechol-O-methyltransferase): implicated, IAGP PMID:30211780
- CREB1 (cAMP responsive element binding protein 1): implicated via orthology, IEA based on Creb1 (Rno)
- DBI (diazepam binding inhibitor, acyl-CoA binding protein): marker via orthology, IEA based on Dbi (Rno)
- DLG4 (discs large MAGUK scaffold protein 4): marker via orthology, IEA based on Dlg4 (Rno)
- DRD2 (dopamine receptor D2): marker via orthology, IEA based on Drd2 (Rno)
- FADD (Fas associated via death domain): implicated via orthology, IEA based on Fadd (Rno)
- FOS (Fos proto-oncogene, AP-1 transcription factor subunit): implicated via orthology, IEA based on Fos (Rno)
- FOSB (FosB proto-oncogene, AP-1 transcription factor subunit): marker via orthology, IEA based on Fosb (Rno)
- GAD1 (glutamate decarboxylase 1): marker via orthology, IEA based on Gad1 (Rno)
- GRIA1 (glutamate ionotropic receptor AMPA type subunit 1): implicated via orthology, IEA based on Gria1 (Rno)
- GRIA2 (glutamate ionotropic receptor AMPA type subunit 2): implicated via orthology, IEA based on Gria2 (Rno)
- GRIN1 (glutamate ionotropic receptor NMDA type subunit 1): marker via orthology, IEA based on Grin1 (Rno)
- GRIN2B (glutamate ionotropic receptor NMDA type subunit 2B): marker via orthology, IEA based on Grin2b (Rno)
- MAPK1 (mitogen-activated protein kinase 1): implicated via orthology, IEA based on Mapk1 (Rno)
- MAPK3 (mitogen-activated protein kinase 3): implicated via orthology, IEA based on Mapk3 (Rno)
- MC4R (melanocortin 4 receptor): marker via orthology, IEA based on Mc4r (Rno)
- NCAM1 (neural cell adhesion molecule 1): marker via orthology, IEA based on Ncam1 (Rno)
- NGF (nerve growth factor): marker via orthology, IEA based on Ngf (Rno)
- NPS (neuropeptide S): implicated via orthology, IEA based on Nps (Rno)
- NPSR1 (neuropeptide S receptor 1): marker via orthology, IEA based on Npsr1 (Rno)
- NR3C1 (nuclear receptor subfamily 3 group C member 1): implicated via orthology, IEA based on Nr3c1 (Rno)
- NR3C2 (nuclear receptor subfamily 3 group C member 2): implicated via orthology, IEA based on Nr3c2 (Rno)
- NTRK2 (neurotrophic receptor tyrosine kinase 2): marker via orthology, IEA based on Ntrk2 (Rno)
- PDYN (prodynorphin): marker via orthology, IEA based on Pdyn (Rno)
- PNOC (prepronociceptin): marker via orthology, IEA based on Pnoc (Rno)
- POMC (proopiomelanocortin): marker via orthology, IEA based on Pomc (Rno)

Identifier: DOID:2560
Synonyms: morphine abuse; morphine addiction
Parent terms: is a opiate dependence
